Disease: congenital nonspherocytic hemolytic anemia 5
Species: Caenorhabditis elegans
Database: Alliance of Genome Resources disease annotations
Description: A congenital nonspherocytic hemolytic anemia that has material basis in homozygous or compound heterozygous mutation in the HK1 gene, which encodes a form of hexokinase, on chromosome 10q22.
Identifier: DOID:0051006
Synonyms: CNSHA5; HEMOLYTIC ANEMIA DUE TO HEXOKINASE DEFICIENCY; Hexokinase Deficiency Hemolytic Anemia; Nonspherocytic Hemolytic Anemia, due to Hexokinase Deficiency
Parent terms: is a autosomal recessive disease; is a congenital nonspherocytic hemolytic anemia; is a inherited metabolic disorder
Evidence codes: IEA electronic annotation

Associated genes (2):
- hxk-2 (Phosphotransferase): implicated via orthology, IEA based on HK1 (Hsa)
- hxk-3 (Phosphotransferase): implicated via orthology, IEA based on HK1 (Hsa)
